# Collagen-activated Signaling Pathway (GO:0038065)

Organism: Homo sapiens
Source: Enrichr library GO Biological Process 2026
Set type: genes annotated to a Gene Ontology biological process
Resource: http://www.geneontology.org/

Genes (9):
- DDR1 (discoidin domain receptor tyrosine kinase 1)
- COL4A2 (collagen type IV alpha 2 chain)
- COL4A6 (collagen type IV alpha 6 chain)
- DDR2 (discoidin domain receptor tyrosine kinase 2)
- ITGA11 (integrin subunit alpha 11)
- JAK2 (Janus kinase 2)
- ITGA2 (integrin subunit alpha 2)
- GP6 (glycoprotein VI platelet)
- UBASH3B (ubiquitin associated and SH3 domain containing B)
